Organism: Homo sapiens
Source: ChEA3 tissue library, upper GI
Content: genes co-expressed with the factor in samples of this tissue

Co-expressed genes (300):
MAST1 AC005795.1 PEBP4 ZNF70 PSD4 AC004386.4 CTC-429P9.4 IREB2 FRG1FP TNFRSF17 H2AC7 RP1-47A17.1 GTF2IP3 SYCE1 RP11-557J10.3 IGHV3OR16-13 RP11-259G18.1 LONRF2P2 AC027612.4 CTB-187L3.1 RP11-198M15.1 NUDT19P5 SPATA31H1 RP11-341D18.5 ZNF209P
RP11-10G12.2 GIGYF1 CEACAM3 PBX2P1 TPSD1 ABC13-47488600E17.1 HNRNPMP1 NPFFR1 TMPRSS6 RP5-875O13.7 ALPK3 VSIG8 SYPL2 TATDN2P2 MAEA MAFF RP11-358L22.2 RP13-383K5.4 INSL3 SIX3 DPH3P1 ATP5F1AP2 TPSB2 IL6STP1 TNRC6B
TFCP2L1 MIA2 WFDC11 TBC1D16 ADAM17 UBXN6 PCNX2 CASTOR2 SRP68 KAT7 CH17-60O17.7 CARMIL1 HEPACAM FGF8 RP11-354K4.1 LIPH PPARA BMPR1B RP11-428P16.3 PROCA1 ZNF852 SLC25A1P5 KCNJ2 SSTR1 EXPH5
WDR43 CIBAR1P1 SRSF6 PDXK ME2 CTD-2299E8.1 CTD-2370N5.3 SACK1F SPPL2B FOXK1 ARID3A GATA2 ARHGEF26 JADE2 TBC1D13 RP11-694O4.1 UQCRFS1P1 SLC60A2P1 AC098614.1 CDIN1 APOOL ZBTB20 RP5-928E24.4 CDC20P1 MYOG
SLC13A5 DENND11 IGHD HS6ST1P1 SRGAP1 GDF9 LRP2 NTNG1 OSBPL6 B3GAT2 ARRB1 RP11-93O17.2 TMEM217 RP11-480O10.2 MIXL1 ZNF280B TAGLN2P1 RP11-617J18.1 USF1 DDX49 RP11-123M21.2 SHOX SYT14 MAVS ADAM12
IKZF1 RIT1 RDH12 PLD5 ZNF26 CHDH C22orf23 ZCCHC14 RP11-497H16.8 CMTM4 RIN2 AVL9 GBP1P1 C8orf58 TTC39B PLEKHA3 RP11-484L7.1 RP3-468K18.7 H2AC17 MEPCE PDK1 LCMT2 RIC8B SPATA17 FADS3
NMD3 NCR3LG1 SLC3A1 RNF152 KLF15 SCYL3 ERBB3 KLF13 PLCE1 SLC2A4 BAP1 RPL21 GCNT4 SLC25A15 DCD TTC39C SPATA4 IMPA2 YY1 NWD1 AAK1 JADE3 SLC30A7 NR6A1 PCDHGA10
CDKN2C SDC3 TP53AIP1 CHMP3 AKAP5 UBE2W TPH1 SINHCAFP3 MSR1 LCOR AC006509.7 INSIG1 DNAJB5P1 RP11-628J14.1 DPP6 RP11-51L5.7 PGBD4 OR9Q1 RAPGEF4 WIPF3 GFI1 BICC1 CARD8 RP11-179A10.2 RP11-154D6.2
ARHGEF35 TMEM86B PCSK2 AADAT SLX4IP TTC19 BTN3A2 ARHGEF37 PCDHB1 RAB11FIP4 RHBDF1 RIC3 RP11-290O12.1 CTD-2561J22.2 PPM1N IFNLR1 TPM3P6 CPEB1 DNASE1L2 UST MTATP8P1 F5 GPR88 TRIM25 ZNHIT1
RP5-994D16.11 SMPD1 MCTP1 VWA7 PAN3 SETP5 RP11-680H20.1 GDE1 CPB1 SEZ6 GPM6A SCIN ZNF397 PARD6B SKIC3 TRIM41 ATAD3C EIF4A2 DPP9 RP11-544A12.5 MAST4 KLHL11 KCNJ3 YIPF4 SENP5
PCDHB9 GTF2IP13 GAS2L1 IGKV1-9 EEF1A1P31 GJD2 ZNF268 MSH4 ZNF302 NABP1 TRABD2A CDH4 MTA2 RP11-334E6.2 RP11-311D14.1 PRRG3 GS1-124K5.9 RPS14P4 PRCP MACC1 PTEN RACK1 RP11-217O12.1 SLC13A2 RPSAP48
RDH11 TPSAB1 AC008810.1 AL135745.1 TGFBRAP1 EYA1 HS3ST1 GMCL1 ZC3H4 FOXP1 AC009487.6 AL135787.1 USP8 MYRIP ZNF688 MGAT5 IGHV3-23 RPL7AP71 FAM107A UCK2 COX7C RP11-38O23.4 GRIN2A AC006994.3 IL5RA

Transcription factor: ZNF395 (zinc finger protein 395)
